hsa-miR-206
Homo sapiens, Harmonizome dataset MiRTarBase microRNA Targets

Link: http://mirtarbase.mbc.nctu.edu.tw/php/detail.php?mirtid=MIRT000185
Set type: microRNA
Association: target gene-microRNA associations from low-throughput or high-throughput microRNA targeting studies
Measurement: association by data aggregation

Genes (9):
- CCND2 (cyclin D2)
- ESR1 (estrogen receptor 1)
- FSTL1 (follistatin like 1)
- GJA1 (gap junction protein alpha 1)
- MET (MET proto-oncogene, receptor tyrosine kinase)
- NOTCH3 (notch receptor 3)
- PAX3 (paired box 3)
- TAC1 (tachykinin precursor 1)
- UTRN (utrophin)
